Disease: neurodevelopmental disorder with hypotonia, stereotypic hand movements, and impaired language
Species: Homo sapiens
Database: Alliance of Genome Resources disease annotations
Description: An autosomal dominant intellectual developmental disorder that is characterized by global developmental delay with hypotonia, poor motor development with limited walking, impaired intellectual development with poor or absent speech, and behavioral abnormalities and that has material basis in an autosomal dominant mutation of the MEF2C gene on chromosome 5q14.3.
Identifier: DOID:0070050
Synonyms: autosomal dominant mental retardation 20; INTELLECTUAL DISABILITY, STEREOTYPIC MOVEMENTS, EPILEPSY, AND/OR CEREBRAL MALFORMATIONS; MEF2C-related condition; MEF2C-related disorder; Mental retardation, stereotypic movements, epilepsy, and/or cerebral malformations; MRD20
Parent terms: is a autosomal dominant intellectual developmental disorder; is a epilepsy; is a stereotypic movement disorder; is a Muscle Hypotonia; is a speech disorder
Evidence codes: IAGP association of genotype and phenotype

Associated genes (1):
- MEF2C (myocyte enhancer factor 2C): implicated, IAGP
